Organism: Homo sapiens
Source: Harmonizome dataset GO Biological Process Annotations 2025
Set type: biological process
Association: gene-biological process associations from curated gene annotations
Measurement: association by literature curation

Genes (10):
ADCY1, ADCY2, ADCY5, ADCY6, ADCY8, AHR, CFTR, CREB1, GNAI1, SLC5A5

Gene list: response to forskolin
Link: http://amigo.geneontology.org/amigo/term/GO:1904321
